protein autoubiquitination
Canis lupus familiaris, Gene Ontology annotations

The ubiquitination by a protein of one or more of its own amino acid residues, or residues on an identical protein. Ubiquitination occurs on the lysine residue by formation of an isopeptide crosslink.

Identifier: GO:0051865
Synonyms: protein auto-ubiquitination; protein auto-ubiquitinylation; protein autoubiquitinylation; protein self-ubiquitination; protein self-ubiquitinylation
Parent terms: is a protein ubiquitination
Aspect: biological process
Evidence codes: IBA biological aspect of ancestor; IEA electronic annotation; ISS sequence or structural similarity

Genes annotated directly (3):
- BRCA1 (BRCA1 DNA repair associated): involved in, IEA; ISS
- MARCHF7 (membrane associated ring-CH-type finger 7): involved in, IBA; IEA
- RNF186 (ring finger protein 186): involved in, IBA; IEA

Genes annotated directly: involved in, IEA (40):
- DTX3L (deltex E3 ubiquitin ligase 3L)
- RNF183 (ring finger protein 183)
- SH3RF3 (SH3 domain containing ring finger 3)
- ITCH (itchy E3 ubiquitin protein ligase)
- UHRF2 (ubiquitin like with PHD and ring finger domains 2)
- RAG1 (recombination activating 1)
- UHRF1 (ubiquitin like with PHD and ring finger domains 1)
- SH3RF2 (SH3 domain containing ring finger 2)
- BFAR (bifunctional apoptosis regulator)
- RNF41 (ring finger protein 41)
- AMFR (autocrine motility factor receptor)
- RNF10 (ring finger protein 10)
- OBI1 (ORC ubiquitin ligase 1)
- LOC102153893 (RING finger protein 224-like)
- RNF112 (ring finger protein 112)
- MARCHF5 (membrane associated ring-CH-type finger 5)
- KLHL24 (kelch like family member 24)
- TRIM21 (tripartite motif containing 21)
- TRAF2 (TNF receptor associated factor 2)
- DDB2 (damage specific DNA binding protein 2)
- UBE3A (ubiquitin protein ligase E3A)
- STUB1 (STIP1 homology and U-box containing protein 1)
- TRIM68 (tripartite motif containing 68)
- RNF208 (ring finger protein 208)
- LTN1 (listerin E3 ubiquitin protein ligase 1)
- UBE2T (ubiquitin conjugating enzyme E2 T)
- UBE2B (ubiquitin conjugating enzyme E2 B)
- RNF181 (ring finger protein 181)
- LRSAM1 (leucine rich repeat and sterile alpha motif containing 1)
- CNOT4 (CCR4-NOT transcription complex subunit 4)
- TRIM71 (tripartite motif containing 71)
- NFX1 (nuclear transcription factor, X-box binding 1)
- UBE2D2 (ubiquitin conjugating enzyme E2 D2)
- PRKN (parkin RBR E3 ubiquitin protein ligase)
- TRIM11 (tripartite motif containing 11)
- RNF146 (ring finger protein 146)
- TRIM37 (tripartite motif containing 37)
- UBE3D (ubiquitin protein ligase E3D)
- RNF11 (ring finger protein 11)
- RNF141 (ring finger protein 141)
